cytochrome-c oxidase activity
Danio rerio, ZFIN single-gene phenotypes, by affected structure or process

Catalysis of the reaction: 4 Fe(II)-[cytochrome c] + O2 + 8 H+(in) = 4 Fe(III)-[cytochrome c] + 2 H2O + 4 H+(out).

Identifier: GO:0004129
Synonyms: cytochrome c oxidase activity
Parent terms: is a electron transfer activity; is a proton transmembrane transporter activity; is a oxidoreduction-driven active transmembrane transporter activity; is a oxidoreductase activity, acting on a heme group of donors; is a active monoatomic ion transmembrane transporter activity
Aspect: molecular function

Genes whose perturbation gives this phenotype (6):
- cox7a1 (cytochrome c oxidase subunit 7A1): (decreased occurrence) cox7a1<brn6/brn6> ZDB-PUB-240505-3
- cox5aa (cytochrome c oxidase subunit 5Aa): (decreased occurrence) WT + MO1-cox5aa ZDB-PUB-070907-25
- cox5ab (cytochrome c oxidase subunit 5Ab): (decreased occurrence) WT + MO1-cox5ab ZDB-PUB-070907-25
- mto1 (mitochondrial tRNA translation optimization 1): (decreased occurrence) mto1<zf3385/+> (AB) ZDB-PUB-210410-11; (decreased occurrence) mto1<zf3385/zf3385> (AB) ZDB-PUB-210410-11
- surf1 (SURF1 cytochrome c oxidase assembly factor): (decreased occurrence) WT + MO1-surf1 ZDB-PUB-070907-25
- glrx3 (glutaredoxin 3): (decreased process quality) WT + MO1-glrx3 ZDB-PUB-130502-15
